Gene list: PMC3108840__F6
Species: Homo sapiens
Database: Harmonizome dataset PFOCR Pathway Figure Associations 2023
Description: Functional pathway analysis of glycoproteins overexpressed in PC3-N2 (Pathway Figure Optical Character Recognition, )
Study: PMC3108840
Link: https://pfocr.wikipathways.org/figures/PMC3108840__F6.html
Set type: pathway

Genes (11):
CD55, CTNND1, DNM2, HM13, LCP1, NUP188, PALM, RNF213, SEC24C, STT3A, TEX10
